Gene set: GRIA2
Species: Homo sapiens
Database: Enrichr library huMAP
Set type: proteins that physically interact with the named protein or belong to its complex
Resource: http://proteincomplexes.org/

Genes (18):
- ANK2 (ankyrin 2)
- CAMK2A (calcium/calmodulin dependent protein kinase II alpha)
- CDH13 (cadherin 13)
- DCLK1 (doublecortin like kinase 1)
- DNM1L (dynamin 1L)
- DPYSL3 (dihydropyrimidinase like 3)
- DPYSL4 (dihydropyrimidinase like 4)
- HPCA (hippocalcin)
- L1CAM (L1 cell adhesion molecule)
- MAPT (microtubule associated protein tau)
- NAPB (NSF attachment protein beta)
- NCALD (neurocalcin delta)
- RAB6B (RAB6B, member RAS oncogene family)
- SNAP91 (synaptosome associated protein 91)
- SNCB (synuclein beta)
- STX1B (syntaxin 1B)
- SYN1 (synapsin I)
- VSNL1 (visinin like 1)
